GO term: ureteric bud formation
Species: Macaca mulatta
Database: Gene Ontology annotations
Description: The developmental process pertaining to the initial formation of the ureteric bud from the Wolffian duct. This process begins when the bud protrudes from the duct and ends when it is a recognizable bud.
Identifier: GO:0060676
Parent terms: is a mesonephric tubule formation; part of ureteric bud morphogenesis
Aspect: biological process
Evidence codes: IEA electronic annotation

Genes annotated directly (3):
- GATA3 (GATA binding protein 3): involved in, IEA
- GREM1 (gremlin 1, DAN family BMP antagonist): involved in, IEA
- NOG (noggin): involved in, IEA
